Organism: Saccharomyces cerevisiae S288C
Source: Gene Ontology annotations
Aspect: molecular function
Evidence codes: IBA biological aspect of ancestor; IDA direct assay; IEA electronic annotation; IMP mutant phenotype

Genes annotated directly (1):
- ATG4 (cysteine protease ATG4): enables, IDA PMID:11038174; IMP PMID:11038174; IEA; IBA

GO term: protein-phosphatidylethanolamide deconjugating activity
Catalysis of the reaction: [protein]-C-terminal L-amino acid-glycyl-phosphatidylethanolamide + H2O = [protein]-C-terminal L-amino acid-glycine + a 1,2-diacyl-sn-glycero-3-phosphoethanolamine. An example of this reaction is the removal of ATG8 from membranes to which it is covalently linked to a phosphatidylethanolamid via its terminal glycine residue.
Identifier: GO:0019786
Synonyms: Atg8-specific protease activity
Parent terms: is a hydrolase activity; is a catalytic activity, acting on a protein
